Organism: Homo sapiens
Source: DSigDB
Evidence: approved drug, ChEMBL activity

Targets (1):
- CYP2D6 (cytochrome P450 family 2 subfamily D member 6 (gene/pseudogene)): Potency 2511.9 nM; AC50 2511.89 nM

Compound: antazoline
